Organism: Rattus norvegicus
Source: miEAA, MNDR mature

microRNAs (2):
rno-miR-100-5p rno-miR-10b-5p

microRNA set: Glomerulonephritis
